Structure: lateral septal complex
Species: Mus musculus
Database: Alliance of Genome Resources curated wild-type expression
Identifier: EMAPA:35485
Parent terms: part of telencephalon septum
Child terms with annotated genes: lateral septal nucleus (27)
Aspect: anatomical structure

Genes expressed here (25):
- Adamts4 (ADAM metallopeptidase with thrombospondin type 1 motif 4): (TS28, knock-in reporter)
- Adcy1 (adenylate cyclase 1): (TS28, RNA in situ) PMID:15844169
- Capn5 (calpain 5): (TS28, knock-in reporter)
- Ctsc (cathepsin C): (TS28, knock-in reporter)
- Cul5 (cullin 5): (TS28, knock-in reporter) PMID:30269386; (TS27, knock-in reporter) PMID:30269386
- Epha5 (Eph receptor A5): (TS28, knock-in reporter) PMID:19326470; (TS27, knock-in reporter) PMID:19326470
- Gabra4 (gamma-aminobutyric acid type A receptor subunit alpha 4): (TS28, knock-in reporter)
- Gpr19 (G protein-coupled receptor 19): (TS28, knock-in reporter)
- Grm1 (glutamate receptor, metabotropic 1): (TS28, knock-in reporter)
- Grm7 (glutamate receptor, metabotropic 7): (TS28, knock-in reporter)
- Grn (granulin): (TS28, knock-in reporter) PMID:20737593; (TS28, immunohistochemistry) PMID:20737593
- Gzmk (granzyme K): (TS28, RNA in situ) PMID:10407175
- Htr1f (5-hydroxytryptamine (serotonin) receptor 1F): (TS28, knock-in reporter)
- Lingo1 (leucine rich repeat and Ig domain containing 1): (TS27, immunohistochemistry) PMID:18186492; (TS28, immunohistochemistry) PMID:18186492
- Pde1b (phosphodiesterase 1B, Ca2+-calmodulin dependent): (TS28, knock-in reporter)
- Peg3 (paternally expressed 3): (TS27, RNA in situ) PMID:8563758
- Plxna1 (plexin A1): (TS27, RNA in situ) PMID:11241833
- Plxna3 (plexin A3): (TS27, RNA in situ) PMID:11241833
- Ptpro (protein tyrosine phosphatase receptor type O): (TS28, knock-in reporter)
- Rgs2 (regulator of G-protein signaling 2): (TS28, knock-in reporter)
- Rtn4rl1 (reticulon 4 receptor-like 1): (TS28, RNA in situ) PMID:14664809
- Sema5a (sema domain, seven thrombospondin repeats (type 1 and type 1-like), transmembrane domain (TM) and short cytoplasmic domain, (semaphorin) 5A): (TS28, knock-in reporter)
- Sorcs1 (sortilin-related VPS10 domain containing receptor 1): (TS28, RNA in situ) PMID:18315530
- Sstr1 (somatostatin receptor 1): (TS28, knock-in reporter)
- Tpp1 (tripeptidyl peptidase I): (TS28, knock-in reporter)

Further genes annotated to more specific terms (25):
- Tafa1 (TAFA chemokine like family member 1)
- Elmo2 (engulfment and cell motility 2)
- Sorcs3 (sortilin-related VPS10 domain containing receptor 3)
- Ahi1 (Abelson helper integration site 1)
- Slc17a5 (solute carrier family 17 (anion/sugar transporter), member 5)
- Prkcd (protein kinase C, delta)
- Sv2a (synaptic vesicle glycoprotein 2a)
- Nrgn (neurogranin)
- Prmt8 (protein arginine N-methyltransferase 8)
- Jph4 (junctophilin 4)
- Wfs1 (wolframin ER transmembrane glycoprotein)
- Gpr155 (G protein-coupled receptor 155)
- Slc29a4 (solute carrier family 29 (nucleoside transporters), member 4)
- Elmo1 (engulfment and cell motility 1)
- Clic4 (chloride intracellular channel 4)
- Cygb (cytoglobin)
- Adam11 (a disintegrin and metallopeptidase domain 11)
- Bsg (basigin)
- Jph3 (junctophilin 3)
- Spire1 (spire type actin nucleation factor 1)
- Dmrt2 (doublesex and mab-3 related transcription factor 2)
- Gpr26 (G protein-coupled receptor 26)
- Tub (TUB bipartite transcription factor)
- Lsamp (limbic system-associated membrane protein)
- Gad1 (glutamate decarboxylase 1)
